# DG(16:1n7/0:0/18:2n6)

Organism: Homo sapiens
Source: Harmonizome dataset HMDB Metabolites of Enzymes
Set type: metabolite
Association: protein-metabolite associations by manual literature curation
Measurement: association by literature curation

Genes (108):
AGK, AKAP13, ARAF, ARHGAP29, ARHGAP45, ARHGEF2, ARHGEF28, AWAT1, AWAT2, BRAF, CDC42BPA, CDC42BPB, CDC42BPG, CDIPT, CDS1, CDS2, CEL, CHPT1, CIT, DAGLA, DAGLB, DEF8, DGAT1, DGAT2, DGAT2L6,
DGKA, DGKB, DGKD, DGKE, DGKG, DGKH, DGKI, DGKK, DGKQ, GAL3ST1, GMIP, KSR1, KSR2, LIPC, LIPE, LIPF, LIPG, LPL, MOGAT1, MOGAT2, MOGAT3, MYO9B, PCYT1A, PGS1, PITPNM1,
PLCB1, PLCB2, PLCB3, PLCB4, PLCD1, PLCD3, PLCD4, PLCE1, PLCG1, PLCG2, PLCH1, PLCH2, PLCZ1, PLEKHM1, PLEKHM3, PLPP1, PLPP2, PLPP3, PNLIP, PNLIPRP1, PNLIPRP2, PNLIPRP3, PNPLA2, PNPLA3, PNPLA4,
PRKCA, PRKCB, PRKCD, PRKCE, PRKCG, PRKCH, PRKCI, PRKCQ, PRKCZ, PRKD1, PRKD2, PRKD3, RAF1, RAPGEF2, RASGRP1, RASGRP2, RASGRP4, RASSF1, ROCK1, ROCK2, SGMS1, SGMS2, SLC27A1, STAC3, TNS2,
TRPC3, TRPC6, TRPC7, UNC13A, UNC13B, UNC13C, VAV2, VAV3

Link: http://www.hmdb.ca/metabolites/HMDB56163
